Organism: Homo sapiens
Source: Enrichr library Virus-Host PPI P-HIPSTer 2020
Set type: human proteins that interact, or are predicted to interact, with a virus or viral protein
Resource: http://phipster.org/

Genes (9):
STAT1, ARHGEF4, RB1, STAT3, GRB2, RBL2, RBL1, BAG3, SRC

Gene list: Human papillomavirus type 62 putative transforming protein E6 (gene: E6)
